Halothane Hepatitis
Homo sapiens, Rat Genome Database disease ontology annotations

Identifier: DOID:9003018
Parent terms: is a Chemical and Drug Induced Liver Injury
Evidence codes: ISO sequence orthology

Genes annotated directly (1):
- GPT (glutamic--pyruvic transaminase): treatment, ISO PMID:28921207
